response to toxic substance
Pseudomonas aeruginosa PAO1, Gene Ontology annotations

Any process that results in a change in state or activity of a cell or an organism (in terms of movement, secretion, enzyme production, gene expression, etc.) as a result of a toxic stimulus.

Identifier: GO:0009636
Parent terms: is a response to chemical
Child terms with annotated genes: cellular response to toxic substance (45); detoxification (66)
Aspect: biological process
Evidence codes: IEA electronic annotation

Genes annotated directly (1):
- mexB (multidrug resistance protein MexB): involved in, IEA

Further genes annotated to more specific terms (65):
- adhC (alcohol dehydrogenase)
- ahpC (alkyl hydroperoxide reductase)
- ahpF (alkyl hydroperoxide reductase)
- alg44 (alginate biosynthesis protein Alg44)
- bcp (bacterioferritin comigratory protein)
- ccmC (heme exporter protein CcmC)
- ccmF (cytochrome c-type biogenesis protein CcmF)
- ccpA
- gloA1 (lactoylglutathione lyase)
- gloA2 (lactoylglutathione lyase)
- gor (glutathione reductase)
- katA (catalase)
- katB (catalase)
- katE (catalase HPII)
- mexA (multidrug resistance protein MexA)
- mexC (resistance-nodulation-cell division (RND) multidrug efflux membrane fusion protein MexC)
- mexE (resistance-nodulation-cell division (RND) multidrug efflux membrane fusion protein MexE)
- osmC (osmotically inducible protein OsmC)
- PA0007 (hypothetical protein)
- PA0118 (hypothetical protein)
- PA0320 (hypothetical protein)
- PA0529 (hypothetical protein)
- PA0786 (transporter)
- PA0838 (glutathione peroxidase)
- PA0848 (alkyl hydroperoxide reductase)
- PA0953 (thioredoxin)
- PA1135 (molecular chaperone Hsp31/glyoxalase)
- PA1287 (glutathione peroxidase)
- PA1540 (multidrug efflux system protein MdtI)
- PA1541 (drug efflux transporter)
- PA1813 (hydroxyacylglutathione hydrolase)
- PA1882 (transporter)
- PA1940 (hypothetical protein)
- PA1941 (hypothetical protein)
- PA2019 (multidrug efflux lipoprotein)
- PA2077 (hypothetical protein)
- PA2078 (hypothetical protein)
- PA2229 (hypothetical protein)
- PA2719 (hypothetical protein)
- PA2765 (hypothetical protein)
- PA2826 (glutathione peroxidase)
- PA3265 (transporter)
- PA3450 (antioxidant protein)
- PA3523 (resistance-nodulation-cell division (RND) efflux membrane fusion protein)
- PA3529 (peroxidase)
- PA3573 (major facilitator superfamily transporter)
- PA3628 (esterase)
- PA4136 (major facilitator superfamily transporter)
- PA4167 (2,5-diketo-D-gluconate reductase B)
- PA4170 (hypothetical protein)
- PA4171 (protease)
- PA4336 (hypothetical protein)
- PA4371 (hypothetical protein)
- PA4383 (camphor resistance protein CrcB)
- PA4990 (SMR multidrug efflux transporter)
- PA5159 (multidrug resistance protein)
- PA5160 (drug efflux transporter)
- pfpI (protease PfpI)
- pvdR (pyoverdine biosynthesis protein PvdR)
- snr1 (cytochrome C Snr1)
- sodA
- sodB (superoxide dismutase)
- tpx (2-Cys peroxiredoxin)
- trxB1 (thioredoxin reductase)
- trxB2 (thioredoxin reductase)
